Organism: Sus scrofa
Source: Gene Ontology annotations
Aspect: molecular function
Further genes annotated only to more specific terms: 2405
Evidence codes: IBA biological aspect of ancestor; IEA electronic annotation

Genes annotated directly (1):
- SPRN (shadow of prion protein): enables, IBA; IEA

Genes annotated directly: enables, IEA (576):
A0A286ZI50, A0A286ZN96, A0A287A0G8, A0A287A1E6, A0A287A550, A0A287A5G4, A0A287AIY4, A0A287AUE3, A0A287B004, A0A287B019, A0A287B0D2, A0A287B846, A0A287BNZ4, A0A4X1SFU0, A0A5G2Q8T1, A0A5G2QDL5, A0A5G2QDQ9, A0A5G2QGV3, A0A5G2QIU1, A0A5G2QKX6, A0A5G2QMF2, A0A5G2QPQ7, A0A5G2QV38, A0A5G2QZ57, A0A5G2QZQ0,
A0A5G2R239, A0A5G2RLT5, A0A8W4F892, A0A8W4FA32, A0A8W4FBW1, A0A8W4FCQ0, A0A8W4FDY5, A0A8W4FGT8, A0A8W4FHC2, A0A8W4FHW6, A0A8W4FJN0, A0A8W4FKH1, A0A8W4FMS6, A0A8W4FNB6, A0A8W4FNM3, A0A8W4FP46, A0A8W4FPE7, A1CF, AARS1, AARS2, AARSD1, ABT1, ACIN1, AEN, AGGF1,
AGO2, AGO3, AKAP1, ALKBH8, ALYREF, ANG, ANKHD1, ANKRD17, ARID4B, ARPP21, ASCC1, ASCC3, BICC1, BLM, BOLL, BRAP, BRIP1, CAMTA2, CARHSP1, CELF1, CELF2, CELF3, CELF4, CELF5, CELF6,
CENPB, CHERP, CIRBP, CIZ1, CMTR1, CNBP, CNOT4, CNOT7, CNOT8, CPEB1, CPEB2, CPEB3, CPEB4, CPSF4, CPSF6, CPSF7, CSDC2, CSDE1, CSTF2, CSTF2T, DARS2, DAZAP1, DAZL, DBF4, DBF4B,
DDB1, DDX1, DDX11, DDX17, DDX18, DDX19B, DDX20, DDX21, DDX23, DDX24, DDX25, DDX27, DDX28, DDX31, DDX39A, DDX39B, DDX3X, DDX4, DDX41, DDX42, DDX43, DDX46, DDX47, DDX49, DDX5,
DDX50, DDX51, DDX52, DDX53, DDX54, DDX55, DDX56, DDX59, DDX6, DDX60, DHX15, DHX16, DHX29, DHX30, DHX33, DHX34, DHX36, DHX37, DHX38, DHX40, DHX57, DHX8, DHX9, DICER1, DNAJC17,
DNAJC21, DND1, EEF1AKMT1, EIF2S1, EIF3G, EIF4A1, EIF4A2, EIF4A3, EIF4H, ELAVL1, ELAVL2, ELAVL3, ELAVL4, ENDOD1, ENDOG, ENOX1, ENOX2, ENPP1, ENPP2, ENPP3, ERCC2, ERI1, ERI2, ERI3, ESRP1,
ESRP2, EWSR1, EXD1, EXD2, EXD3, EXOG, EXOSC10, F1RYG3, F1RYG7, F1S4M2, F1SA35, F1SF34, F1SHL4, F1SV16, F8S321, F8S326, FAN1, FANCM, FMR1, FUBP1, FUBP3, FUS, FXR1, FXR2, G3BP1,
G3BP2, GIN1, GPANK1, GPATCH1, GPATCH11, GPATCH2, GPATCH3, GPATCH4, GPATCH8, GPKOW, GRSF1, GTF3A, HDLBP, HELQ, HEMK1, HEMK2, HFM1, HLTF, HNRNPA1, HNRNPA2B1, HNRNPA3, HNRNPAB, HNRNPC, HNRNPD, HNRNPDL,
HNRNPF, HNRNPH1, HNRNPH2, HNRNPH3, HNRNPK, HNRNPL, HNRNPLL, HNRNPM, HNRNPR, HTATSF1, I3L5T6, IGF2BP1, IGF2BP2, IGF2BP3, IGHMBP2, IMPDH1, ISG20, ISG20L2, JRK, JRKL, K7GSY4, KARS1, KDM5B, KHDRBS2, KHDRBS3,
KHSRP, KRR1, LARP4, LARP4B, LARP6, LARP7, LEMD3, LIN28A, LIN28B, LOC100312980, LOC100524144, LOC100622424, LOC100626020, LOC100737981, LOC102161719, LOC102163838, LOC110256649, LOC110258135, LOC110258721, LOC110261288, LOC110261337, MARF1, MATR3, MCM3AP, METTL4,
METTL5, MEX3A, MEX3B, MEX3C, MEX3D, MSI1, MSI2, MTERF1, MTERF2, MTERF3, MTHFSD, MTREX, MYEF2, NARS1, NARS2, NCBP2, NCBP2L, NCL, NEIL1, NEIL2, NEIL3, NELFE, NFX1, NIFK, NKRF,
NMI, NOL8, NONO, NOVA1, NOVA2, NPM1, NR0B1, NUP35, NXF1, NYNRIN, PABPC1, PABPC1L, PABPC4, PABPC4L, PABPC5, PABPN1, PABPN1L, PAN2, PARN, PARP14, PASK, PCBP1, PCBP2, PCBP3, PCBP4,
PDCD11, PEG10, PINX1, PIWIL1, PIWIL2, PIWIL3, PIWIL4, PNLDC1, PNO1, PNPT1, POGK, POGZ, POLA1, POLD1, POLDIP3, POLE, POLN, POLQ, POLR1H, POLR2A, POLR2G, POLR2I, POLR3K, POP7, PPARGC1A,
PPARGC1B, PPIE, PPIL4, PPRC1, PSPC1, PTBP1, PTBP2, PTBP3, PUF60, PYGM, QKI, R3HCC1, R3HDM1, R3HDM4, RALY, RALYL, RAVER1, RAVER2, RBBP6, RBFOX1, RBFOX2, RBFOX3, RBM10, RBM11, RBM12,
RBM12B, RBM14, RBM15, RBM15B, RBM17, RBM18, RBM19, RBM20, RBM22, RBM23, RBM24, RBM25, RBM26, RBM27, RBM28, RBM3, RBM38, RBM39, RBM4, RBM41, RBM42, RBM44, RBM45, RBM46, RBM47,
RBM48, RBM4B, RBM5, RBM6, RBM7, RBM8A, RBMS1, RBMS2, RBMS3, RBMX, RBMX2, RBPMS, RBPMS2, RCAN1, RCAN2, RCAN3, RECQL, RECQL4, RECQL5, REV3L, REXO1, REXO2, REXO4, REXO5, RIGI,
RNASE1, RNASE10, RNASE12, RNASE4, RNASE6, RNASE9, RNASEH1, RNASEH2A, RNPC3, RNPS1, RPA1, RPP25, RPP25L, RPS18, RRP7A, RTEL1, RTL4, SAFB, SAFB2, SAMHD1, SART3, SCAF4, SCAF8, SCAND3, SCAPER,
SETD1A, SETD1B, SF3A2, SF3A3, SF3B3, SF3B4, SF3B6, SFPQ, SKIC2, SLIRP, SLTM, SND1, SNRNP200, SNRNP35, SNRNP70, SNRPA, SNRPB2, SNRPC, SON, SRBD1, SREK1, SREK1IP1, SRRT, SRSF1, SRSF10,
SRSF12, SRSF2, SRSF3, SRSF4, SRSF5, SRSF6, SRSF7, SRSF9, SSB, SUGP1, SUGP2, SULT2B1, SUPT6H, SYNCRIP, SYNJ1, SYNJ2, TAF15, TARDBP, TBK1, TCEA1, TCEA2, TCEA3, TDRD10, TDRD9, TDRKH,
TEFM, TFIP11, TIA1, TIAL1, TIGD2, TIGD3, TIGD4, TIGD5, TIGD7, TMEM63A, TNRC6A, TNRC6B, TNRC6C, TOE1, TRA2A, TRA2B, TREX1, TRMT11, TRMT2A, TRNAU1AP, TSEN15, TSEN2, TSEN34, TSN, TTC14,
TUT1, TUT4, TUT7, U2AF1, U2AF1L4, U2AF2, U2SURP, UHMK1, UPF3A, UPF3B, WBP4, WRN, XRN1, XRN2, YBX1, YBX3, YTHDC2, ZCCHC10, ZCCHC13, ZCCHC14, ZCCHC17, ZCCHC2, ZCCHC24, ZCCHC3, ZCCHC4,
ZCCHC7, ZCCHC8, ZCCHC9, ZCRB1, ZFHX2, ZFHX3, ZFHX4, ZFR, ZFR2, ZGPAT, ZMAT1, ZMAT2, ZMAT3, ZMAT4, ZNF318, ZNF346, ZNF385A, ZNF385B, ZNF385D, ZNF593, ZNF622, ZNF638, ZNF697, ZNF830, ZRANB3,
ZRSR2

Genes annotated directly: enables, IEA; IBA (4):
A0A287BQY7, A0A8W4FLW3, F1RWB7, YBX2

GO term: nucleic acid binding
Binding to a nucleic acid.
Identifier: GO:0003676
Parent terms: is a binding
Child terms with annotated genes: transcription regulatory region nucleic acid binding (1206); DNA binding (1948); RNA binding (980); DNA/RNA hybrid binding (3); annealing activity (10)
